Gene set: Other specified gastritis
Species: Homo sapiens
Database: Enrichr library PheWeb 2019
Set type: genes mapped to variants associated with a trait
Resource: http://pheweb.sph.umich.edu/

Genes (15):
MUC5AC TMEM108 SLC35F3 SCAF4 LRRN2 ARRDC4 H6PD KAZN SOD1 GPR12 GABRA3 ATF7IP2 MARCHF1 RARB ZNF804B
